Compounds and their targets, DrugCentral
Organism: Hepatitis C virus genotype 1a (isolate H)

asunaprevir: Genome polyprotein (P27958; inhibitor; mechanism of action; pKi 9.398; polyprotein)
daclatasvir: Genome polyprotein (P27958; inhibitor; mechanism of action; pEC50 10.301; polyprotein)
elbasvir: Genome polyprotein (P27958; inhibitor; mechanism of action; pEC50 11.398; polyprotein)
grazoprevir: Genome polyprotein (P27958; inhibitor; mechanism of action; pEC50 12.398; polyprotein)
ledipasvir: Genome polyprotein (P27958; inhibitor; mechanism of action; pEC50 10.509; polyprotein)
ombitasvir: Genome polyprotein (P27958; inhibitor; mechanism of action; pEC50 10.854; polyprotein)
simeprevir: Genome polyprotein (P27958; inhibitor; mechanism of action; pKi 9.444; polyprotein)
sofosbuvir: Genome polyprotein (P27958; inhibitor; mechanism of action; pEC90 6.959; polyprotein)
velpatasvir: Genome polyprotein (P27958; inhibitor; mechanism of action; pEC50 10.854; polyprotein)
